ELK3 (ETS transcription factor ELK3)
Homo sapiens, ChEA3 tissue library, upper GI

Content: genes co-expressed with the factor in samples of this tissue

Co-expressed genes (300):
ST7 AQP11 INHCAP RP11-701I24.1 LMOD2 PLA2G15 FAM86GP LAMTOR5P1 CTD-2533K21.1 RP11-47G4.1 RP4-728D4.3 RP3-522D1.2 LRRC77P ADRB3 SNRPCP13 DLC1 NTN5 RP3-403A15.1 RPS7P15 RPL23AP55 BCLAF3 PARGP1 GPR143 ATF7 CH17-13I23.3
TENT2 CLMP RPL12P37 KCP CDK14 PGS1 ABCB7 SOHLH2 KSR1 RP11-29H23.5 AC000095.12 TMEM39A RPS4XP7 CH17-248H7.3 U2AF1L4 C4BPA NOP56P2 GTF2IP11 ZNF550 RPL21P133 WDR55 CH17-164J11.1 SIGLEC14 ZNF962P PDE4DIPP4
CTD-2021A8.3 TAOK1 ZNF667 KLHL27 UVSSA NDUFA9P1 ZNF675 SUCLA2P1 RCAN3 RP11-382B18.5 EAF1 CNOT7P2 EVC2 MTCYBP4 EFS NPM1P18 SCRT2 ZMYM4 ITGBL1 STX17 ADAMTS19 POLN DGAT2 LEF1 TXNL4B
RP11-927P21.5 NPM1P33 MYOM3 C22orf39 ZDHHC17 RADX RAET1L SSUH2 CCDC74B FEZF1 TUBB4AP1 RPS20P35 MKRN3 GOLGA8M LIMS2 FBXO3 FAM157A ARGFX TBC1D29P PIK3R6 RP4-800M22.1 RP11-385D13.1 TOMM22P5 RHD RP11-91I11.1
ARIH2 SMG6 GPAA1P1 RP11-571F15.2 ROR2 RP11-392E22.9 LRTM3 CCNB3 OSGEPL1 KRT23 DDX42 RP11-356O24.1 SMARCE1P2 KCNJ13 NIPAL4 AGAP4 PLEKHG1 PEX12 AC009237.8 SEPTIN11 DUXAP9 RAB1B PLGLB2 NUS1 CD96
ZNF512 GANC MYL5 POLR1HASP SPNS1 ZNF439 VPS11 KIZ AC118758.1 RNASE7 IDSP1 KCNN3 RP11-163G10.4 CASP8AP2 RP11-464D20.2 PGPEP1L ZNF785 COL26A1 HOXB4 ACMSD FAM25A SLC22A20P LIMS3 ANKRD18DP SH3BP5
GPR78 RP11-274B21.3 RP11-206L10.2 RP11-759F5.1 LAP3 RPL23AP42 SPINK7 ZNF267 CASP1P2 RP1-152L7.8 LRRC17 C1RL UBXN8 TAF11 MTRF1L KIAA1549L ANXA7 RP4-673D20.6 CHFR RP11-248C1.3 CLCN7 MUC22 MAX TCN2 SYT14P1
AC138517.6 UBA52P3 PLEKHA2 HCG27 ZNF761 BP-21264C1.1 RP11-309L24.4 FAM25C MRPL35P3 MALL RP11-322E11.6 ADH1A HSFY2 SNAPC1 GJA5 ANGPTL2 ZSWIM8 FDPS ELOA KRT17P4 TRBC2 FMO2 ORM1 ARSF CTD-2313N18.7
CHMP4A FAM25BP BMS1P22 NLGN4X CTD-2007N20.1 RPS11P6 AL365273.1 RP11-114G11.3 CLCA3P CYP19A1 FAAH2 NTS ZFP90 ALG6 RAB11FIP2 HCG22 FAM151B SCAMP1 ABCB1 FOXG1 C8B RP11-553K23.2 NDRG2 EIF4BP2 ARK2N
AC213203.1 LIMD1 THSD1 SLC30A5 RP4-803A2.2 FIP1L1 FAM25G SNX18P26 NUS1P2 MYH7 BMS1P7 CACNA1S RP11-551L14.8 AC007228.8 DIPK1B LILRA3 CALML3 AC096579.13 ZNF839 ANKRD20A17P LDC1P TAB3 DAP3 PLPPR3 AP003419.11
DDIT4L AC018804.6 OR5BK1P ERMAP CYP4F29P SAA2-SAA4 XIRP1 KRT37 GAPDHS PGBD4P3 C3orf80 PDZK1P1 HAPSTR1 C5orf67 DEFB109D CYP4F25P RP11-702H23.2 BMS1P3 NUP210P3 AF011889.5 OOSP1 LMO7 CTC-250P20.2 FGL1 RP11-403F21.4
IQANK1 RP11-160C18.2 AL450992.6 AC010547.9 MT1DP RP11-369J21.13 RP11-55J15.2 AC027682.1 SAA4 IFITM4P NLRP3P1 TRGV5 NBPF7P ANTXRL RP11-1221G12.2 RP11-81A22.5 IMPA1P1 TSSK1B MED28P7 DUXAP8 IGHGP TRBV27 RP11-392E22.5 TMSB4XP6 AQP2
